Organism: Homo sapiens
Source: GenCC gene-disease validity submissions

Genes (1):
- UROD (uroporphyrinogen decarboxylase): strong (autosomal dominant, Genomics England PanelApp); strong (autosomal recessive, Genomics England PanelApp); strong (autosomal dominant, Labcorp Genetics (formerly Invitae)) PMID:19233912 PMID:19419417; strong (autosomal recessive, Labcorp Genetics (formerly Invitae)) PMID:1634232 PMID:3775362; 1 more

Disease: familial porphyria cutanea tarda
Identifier: MONDO:0008296
